14695196-Table2
Homo sapiens, Harmonizome dataset GeneSigDB Published Gene Signatures

Study: PMID:14695196
Link: http://genesigdb.org/genesigdb/signaturedetail.jsp?signatureId=14695196-Table2
Set type: PubMedID
Association: gene-PubMedID associations by PubMedID of publication reporting gene signature
Measurement: association by data aggregation

Genes (308):
CAD, POLR3H, LONP1, TTC5, STS, C1orf21, RND3, CNN3, CEP55, CAPN7, TSPAN5, ABCB1, CHID1, AGXT, SHISAL1, SLC16A10, TBCEL, SYCP1, P4HA2, SLC35D2, DDC, DYNC2I1, CCL16, CEP83, APTX,
AKAP13, CUL1, NPM1, IREB2, SAR1B, SEC31A, BTAF1, TAF12, MAPK1IP1L, THRB, ANKRD27, GLT8D1, PHLDA2, HYOU1, KDM1A, PPP1R12A, C14orf119, ARG2, SPIN1, CGA, SEC14L5, CSE1L, HS3ST3B1, ADHFE1, PCNX1,
CALR, PPP1R10, HSD11B2, SMTN, RBM27, KCMF1, IDI2, PAICS, RBM4, MAT2B, ADA, ATP7B, CDC16, RNASE6, LYAR, NOMO3, PDAP1, UTS2B, CUL4A, CNBP, EP400, HDHD3, EGR3, THBS1, KPNA6,
TBL1XR1, ARL8B, PTPN2, SART3, MBIP, UBE3A, ARL3, LST1, GNAI3, EDEM1, BAK1, MBOAT2, NNAT, EPAS1, AMPD3, EPHB4, NUCLEOLIN, TRIP13, PDS5A, ANAPC16, CCT4, SLC7A5, IRX5, ARHGEF12, STARD13,
RPIA, PTPRJ, SCARA3, TPP1, CAND1, KNTC1, ATAD3B, PARP9, ILF3, MRPL42, PCNA, SPTLC1, KBTBD2, LIFR, ACTR6, SEC23IP, UBR5, NUCB2, FBXO32, COQ10B, HEYL, PCLAF, CLOCK, MIER1, DNAJC4,
CKAP4, TTC3, MOB3B, CRTC3, ANKRD60, TRAPPC1, ZFR, SMARCAD1, SLC12A9, EVI5, SUMO3, HAPSTR1, TMLHE, SIRAL2, PBRM1, EIF2S3, ZC3H7A, TRIM69, DCBLD1, CGRRF1, LMAN1, NEK9, VPS39, TPRN, PPP4R1,
MRPS7, NFYA, RARRES2, PAPSS1, EIF3M, LPAR6, ATP6V1A, PSIP1, NSMCE3, VEZT, KCTD3, TBC1D16, DR1, ARHGAP5, ARL4C, ABCB5, DAPK1, NUP98, KIDINS220, NCAPH, AAMP, CDC42BPA, BAD, TENT5B, TNPO1,
ORC3, CLIP2, PRDX2, ATG13, MAN2C1, FOLH1, IYD, ADAMTS6, HSPA13, SERPINB1, NF1, NAGA, IL1A, MTHFD1, ZNF19, NAP1L1, PRKDC, IFNAR1, TRDMT1, UXS1, AP4E1, EAPP, RNPEP, RPL22, CCL19,
NONO, IDE, LIPA, LINC03124, FNDC3B, GGA3, GPKOW, TRIM31, ZDHHC21, HSPB2, CUL3, APC, DLAT, STRIP1, HNRNPH3, PKD2, MIMS1, GSPT2, INO80, HGSNAT, ZHX3, UGGT1, STAR, HGF, NEK3,
TKT, SACS, PI4KB, TUBA3D, LGALS2, TFE3, ZNF532, FOXJ1, BCCIP, ECI2, TCN2, HSPA8, LTF, RAB8B, GRTP1, PTCD3, APLP2, UGP2, CENPF, HTR2B, PITX2, DNAJC2, LSM5, HIPK3, GREB1,
PHKB, FAT1, RAB40B, HNRNPR, PWP2, MAPK14, SERPINB8, UBFD1, DDX5, RARG, MTFMT, ACLY, NEU1, PSMC3, TUBB, FUBP1, HIF1A, EMP2, ZNG1E, ANG, MORC2, CNPY2, RDX, EIF2S1, MBL2,
KBTBD11, ARID4B, CCNDBP1, SFPQ, RHBDD2, EIF5, ADAM10, FAM133A, CCT8, GLRX, PCNX4, PDSS1, GZF1, SMIM7, MFAP1, BMI1, NNT, KAT5, KCNA5, MAPK13, FOXO3, F2, MORF4L2, EPHB6, MLH1,
DOK1, SLC11A2, RTN3, HNRNPH2, GPAM, ITPR3, KPNA2, GPAA1
